# ZNF566 (zinc finger protein 566)

Organism: Homo sapiens
Source: ChEA3 tissue library, osteoblast
Content: genes co-expressed with the factor in samples of this tissue

Co-expressed genes (300):
ZNF570, TBCEL, ZNF549, RNF180, BMPR1A, ZNF529, SLC30A4, TRIM13, VPS13B, IDE, PTPN4, ZNF615, DNAJB14, ZNF181, SEL1L, ZNF234, ATF2, ZNF708, KIDINS220, ZNF624, CCSER2, ZNF81, PLEKHM3, ANKIB1, UBR2,
DYM, TNKS2, MED13, GNAQ, SHPRH, DOP1A, TRAPPC8, FRS2, ZFYVE16, SERAC1, ZNF136, PDZD8, TBC1D12, EFR3A, TMEM106B, SNX13, ZNF623, USP34, AHR, NCKAP1, FAM13B, ZNF737, SKIC3, AP4E1, PCGF5,
SCAF11, RP11-113D6.10, JMY, ZNF329, NUFIP2, MAN1A2, GOLM2, LRRC37A16P, SENP6, SETD7, DMXL1, ZNF621, ZYG11B, GSK3B, ZNF776, MPDZ, SETX, NAA30, ACAP2, ZNF225, ZNF638, RIMOC1, ZNF491, DTWD2, USP38,
WDR7, DCUN1D1, CALHM5, DCAF17, PHF20L1, ZNF322, PTPRK, FEM1B, CMTR2, BRD10, RB1CC1, DDI2, LRP6, DNAJC10, MSANTD4, HMBOX1, PIK3C2A, IARS1, ZNF260, INPP4A, UBR3, NF1, RAB33B, B3GALNT2, CPLANE1,
PIGN, FER, RALGAPA1, ATAD2B, ZNF28, ATP11B, CDC42BPA, ZRANB1, ZMYM6, CAPN7, HYCC2, CAMSAP2, PPM1H, RNF217, TMCC1, TOGARAM1, ATMIN, BNIP2, ZBTB10, PRSS23, PURA, ZFYVE9, PTAR1, SEPSECS, PLXDC2,
BRAF, PLEKHA8, DBT, PIKFYVE, MIA3, RMDN2, TAOK1, PEAK1, USP45, SGPP1, RANBP2, AC013264.1, PLG, KIAA0232, SPAST, SGMS2, RAB11FIP1P1, ATAD1, ARHGEF12, ANKRD6, ZNF780B, ZZZ3, SMG1, HECTD1, HEATR5A,
CCPG1, CSDE1, OXR1, ZNF197, RAB3GAP2, MKLN1, TRAPPC11, ZBTB41, POFUT3, UBN2, SCYL2, MIB1, ZNF780A, CMTM4, SGMS1, JHY, TMEM168, ZBTB37, C19orf12, TRPM7, RAB3GAP1, VPS8, PIK3CA, RALGAPB, SEPTIN11,
CFAP97, CUL5, RESF1, TPK1, PHKB, WDFY3, LCA5, CDH11, AP5M1, ZNF800, ATG2B, FAM171B, PFKFB2, HMCN1, ALS2, ZBTB11, TRAM1, ZNF616, ZKSCAN1, DPP8, SNRK, LNPEP, TMEM117, ZNF134, ZSCAN31,
EVI5, ZNF25, FBXL4, ZNF252P, OSBPL8, RAB11FIP2, ZNF583, VPS54, MTDH, CLIP4, ITSN2, VPS50, HCFC2, SRPK2, VPS13A, ZNF148, CYP1B1, SOS2, ATOSA, STX7, TRIM4, ZHX1, INO80D, GATAD1, ZNF568,
BLTP1, ZNF773, ZNF836, DNAJC3, EEA1, WASHC4, LATS1, TOR1AIP1, RNF11, ELK4, FBXL17, NEK7, ESYT2, ANKRD50, MICU3, DAAM1, CSNK1G3, PLA2G12A, ZNF548, DHX29, ZC3H11A, ZMYM5, ATR, ZNF287, SYDE2,
NCOA2, ZNF91, ANKRD26, ERCC4, VPS41, CLCC1, PTPRG, ARHGAP5, ZNF436, BTBD7, ARHGAP12, DDR2, TLK1, ZNF12, ZNF614, SIKE1, FGF14, USP9X, URI1, ZNF573, MBNL1, ZNF613, AKAP9, XPOT, SIAH1,
TANK, BORCS5, GABPA, CRISPLD1, RNF13, DCAF10, ZNF761, ANKRD13C, TTC23, ZNF468, PYGO1, TMEM47, XPR1, RNF19A, TDRD3, BBX, ATM, SPOPL, NAP1L3, MIER1, ULK2, ZNF420, GPBP1L1, CSPP1, SEC31A
